microRNA set: hydrolase activity acting on ester bonds
Species: Mus musculus
Database: miEAA, miRPathDB GO Molecular function mature

microRNAs (4):
- mmu-miR-291a-5p
- mmu-miR-125b-2-3p
- mmu-miR-3093-3p
- mmu-miR-291b-5p
